axon microtubule bundle
Drosophila melanogaster, FlyBase phenotype annotations (phenotypic class, or the anatomical structure affected)

Genes whose perturbation gives this phenotype (6):
- Efa6 (Exchange factor for Arf 6): Efa6<GX6w+> (embryonic stage) PMID:31718774
- shot (short stop): shot<3> (embryonic stage) PMID:34228717; shot<3> (embryonic stage) PMID:31718774; shot<3> (adult stage) PMID:31718774
- tau (tau): tau<KO> (embryonic stage) PMID:34228717
- Eb1 (Eb1): Eb1<5> (embryonic stage) PMID:34228717; Eb1<04524> (embryonic stage) PMID:34228717
- msps (mini spindles): msps<146> (embryonic stage) PMID:34228717; msps<A> (embryonic stage) PMID:34228717
- DAAM (Dishevelled Associated Activator of Morphogenesis): DAAM<Ex4> (embryonic stage) PMID:35563792
